Organism: Homo sapiens
Source: miEAA, miRPathDB GO Biological process mature

microRNAs (30):
- hsa-miR-126-3p
- hsa-miR-200a-3p
- hsa-miR-146b-5p
- hsa-miR-451a
- hsa-miR-143-3p
- hsa-miR-34a-5p
- hsa-miR-429
- hsa-miR-29b-3p
- hsa-miR-127-3p
- hsa-miR-630
- hsa-miR-574-3p
- hsa-miR-422a
- hsa-miR-9-5p
- hsa-miR-29b-1-5p
- hsa-miR-200b-3p
- hsa-miR-29a-3p
- hsa-miR-196b-5p
- hsa-miR-203a-3p
- hsa-miR-590-5p
- hsa-miR-200c-3p
- hsa-miR-140-5p
- hsa-miR-125b-5p
- hsa-miR-199a-5p
- hsa-miR-212-3p
- hsa-miR-146a-5p
- hsa-miR-132-3p
- hsa-miR-339-3p
- hsa-miR-21-5p
- hsa-miR-145-5p
- hsa-miR-133b

microRNA set: digestive system development
